# p75NTR regulates axonogenesis

Organism: Homo sapiens
Source: miEAA, miRPathDB Reactome mature

microRNAs (8):
- hsa-miR-200b-3p
- hsa-miR-200c-3p
- hsa-miR-4721
- hsa-miR-6752-5p
- hsa-miR-6842-5p
- hsa-miR-6894-5p
- hsa-miR-7110-5p
- hsa-miR-766-5p
